Organism: Homo sapiens
Source: Enrichr library Virus-Host PPI P-HIPSTer 2020
Set type: human proteins that interact, or are predicted to interact, with a virus or viral protein
Resource: http://phipster.org/

Genes (41):
APP, ARRB2, ATM, B2M, BAG3, BRCA1, CDK2, CHRNA10, CSNK2A1, CTLA4, CTNNB1, CUL1, DDX3X, DHX9, ELAVL1, EP300, ESR1, FN1, GRB2, GSK3B, H4C1, HSP90AA1, IGSF9, ITGA4, NPM1,
PAICS, PHKG2, RAD23B, SPTBN1, STAT1, STAT3, SUMO2, TERF1, TERF2, TP53, TRGV3, VCAM1, VCP, YWHAG, YWHAQ, YWHAZ

Set: Hepatitis C virus subtype 4r full_polyprotein 1..3012
